Organism: Xenopus tropicalis
Source: Alliance of Genome Resources disease annotations
Evidence codes: IEA electronic annotation

Associated genes (1):
- taco1 (translational activator of mitochondrially encoded cytochrome c oxidase I): implicated via orthology, IEA based on TACO1 (Hsa)

Disease: mitochondrial complex IV deficiency nuclear type 8
A COX deficiency, benign infantile mitochondrial myopathy characterized by normal early development followed by the onset of slowly progressive decline in neurologic function in the first decade of life resulting in gait difficulties, spasticity, dysarthria, hypotonia, and variable intellectual disability that has material basis in homozygous mutation in the TACO1 gene on chromosome 17q23.3.
Identifier: DOID:0070495
Synonyms: MC4DN8; TACO1-related condition
Parent terms: is a autosomal recessive disease; is a COX deficiency, benign infantile mitochondrial myopathy
